GO term: RNA-templated transcription
Species: Homo sapiens
Database: Gene Ontology annotations
Description: The synthesis of an RNA transcript from an RNA template.
Identifier: GO:0001172
Synonyms: transcription, RNA-dependent; transcription, RNA-templated
Parent terms: is a RNA biosynthetic process; part of gene expression
Child terms with annotated genes: siRNA transcription (2)
Aspect: biological process
Evidence codes: IDA direct assay; IEA electronic annotation

Genes annotated directly (4):
- POLR2B (RNA polymerase II subunit B): involved in, IEA
- RMRP (RNA component of mitochondrial RNA processing endoribonuclease): involved in, IDA PMID:19701182
- POLR2A (RNA polymerase II subunit A): involved in, IEA
- TERT (telomerase reverse transcriptase): involved in, IDA (has input RNAcentral:URS000075C8FA_9606) PMID:19701182

Complexes and other annotated entities (1):
- TERT-RMRP complex: involved in, IDA PMID:19701182
